Delta4-3-oxosteroid 5beta-reductase activity
Homo sapiens, Gene Ontology annotations

Catalysis of the reaction: a 3-oxo-5beta-steroid + NADP+ = a 3-oxo-Delta(4)-steroid + H+ + NADPH. The enzyme from human efficiently catalyzes the reduction of progesterone, androstenedione, 17alpha-hydroxyprogesterone and testosterone to 5beta-reduced metabolites; it can also act on aldosterone, corticosterone and cortisol, but to a lesser extent. The bile acid intermediates 7alpha,12alpha-dihydroxy-4-cholesten-3- one and 7alpha-hydroxy-4-cholesten-3-one can also act as substrates.

Identifier: GO:0047787
Synonyms: 3-oxo-5beta-steroid:NADP+ delta4-oxidoreductase activity; 3-oxo-Delta(4)-steroid 5-beta-reductase activity; 3-oxo-Delta4-steroid 5beta-reductase activity; Delta4-3-oxosteroid 5-beta-reductase activity
Parent terms: is a enone reductase activity
Aspect: molecular function
Evidence codes: IDA direct assay; IEA electronic annotation

Genes annotated directly (2):
- AKR1C3 (aldo-keto reductase family 1 member C3): enables, IDA PMID:16983398
- AKR1D1 (aldo-keto reductase family 1 member D1): enables, IEA
